Phenotype: inviable swollen vegetative cell
Species: Schizosaccharomyces pombe
Database: PomBase single-locus phenotype annotations
Description: A cell morphology phenotype observed in the vegetative growth phase of the life cycle in which a cell is inviable and has a larger volume than normal. In a swollen cell, both length and diameter may be greater than normal, although the cell is only considered elongated if the length:diameter ratio is also greater than normal.
Identifier: FYPO:0002414
Synonyms: inviable swollen cell during vegetative growth; inviable vegetative cell with increased cell volume; lethal; swollen vegetative cell
Parent terms: is a swollen vegetative cell; is a inviable vegetative cell
Child terms with annotated genes: inviable swollen mononucleate monoseptate vegetative cell (2); inviable swollen vegetative cell with abnormal cell shape (23)

Genes whose perturbation gives this phenotype (4):
- cwh43 (glycosylceramide biosynthesis protein): cwh43-G753R (amino_acid_mutation, Not assayed or wild type, microscopy) PMID:30072439
- hsp90 (Hsp90 chaperone): hsp90-G84C (amino_acid_mutation, Not assayed or wild type, microscopy) PMID:7813446
- mal2 (kinetochore protein mal2): mal2-1 (amino_acid_mutation, Not assayed or wild type, microscopy) PMID:8887647
- nrf1 (vacuolar transporter chaperone (VTC) complex, GTPase regulator subunit Nrf1): nrf1+ (wild_type, Overexpression, microscopy) PMID:10628977

Further genes annotated to more specific terms (23):
ssn6 cdc16 cdc8 bgs1 myo1 rtp1 pfs2 sbg1 cdc22 myo2 orb6 cdc12 paa1 ssr2 cdc3 nuc2 btn1 rga4 pof10 byr4 ksg1 rho1 tbf1
